Organism: Sus scrofa
Source: Gene Ontology annotations
Aspect: cellular component
Evidence codes: IBA biological aspect of ancestor; IDA direct assay; IEA electronic annotation; ISS sequence or structural similarity

Genes annotated directly (7):
- EXOC7 (exocyst complex component 7): is active in, IEA
- PDXP (pyridoxal phosphatase): colocalizes with, IEA
- SPIRE2 (spire type actin nucleation factor 2): colocalizes with, IEA
- WDR73 (WD repeat domain 73): colocalizes with, IEA
- LIMA1 (LIM domain and actin binding 1): located in, IEA; ISS
- RHOA (ras homolog family member A): colocalizes with, IEA | is active in, IBA | located in, IDA PMID:25485583; IEA
- DIAPH3 (diaphanous related formin 3): is active in, IEA

Genes annotated directly: located in, IEA (26):
- HMCN2 (hemicentin 2)
- SVIL (supervillin)
- PLK4 (polo like kinase 4)
- NF2 (NF2, moesin-ezrin-radixin like (MERLIN) tumor suppressor)
- HMCN1 (hemicentin 1)
- ECT2 (epithelial cell transforming 2)
- MEN1 (menin 1)
- SEPTIN7 (septin 7)
- RAB11FIP4 (RAB11 family interacting protein 4)
- SSH1 (slingshot protein phosphatase 1)
- RDX (radixin)
- FSD1 (fibronectin type III and SPRY domain containing 1)
- MYH9 (myosin heavy chain 9)
- PSD (pleckstrin and Sec7 domain containing)
- PLCD3 (phospholipase C delta 3)
- PKN2 (protein kinase N2)
- CEP55 (centrosomal protein 55)
- NDE1 (nudE neurodevelopment protein 1)
- RHOC (ras homolog family member C)
- PKN1 (protein kinase N1)
- ANKRD45 (ankyrin repeat domain 45)
- RAB21 (RAB21, member RAS oncogene family)
- RALA (RAS like proto-oncogene A)
- PSTPIP1 (proline-serine-threonine phosphatase interacting protein 1)
- SEPTIN2 (septin 2)
- HTR3A (5-hydroxytryptamine receptor 3A)

Genes annotated directly: is active in, IBA | located in, IEA (5):
- MYLK (myosin light chain kinase)
- RAB11FIP3 (RAB11 family interacting protein 3)
- RACGAP1 (Rac GTPase activating protein 1)
- STAMBP (STAM binding protein)
- ZFYVE19 (zinc finger FYVE-type containing 19)

Genes annotated directly: located in, ISS; IEA (4):
- ARF6 (ADP ribosylation factor 6)
- DCTN3 (dynactin subunit 3)
- MASTL (microtubule associated serine/threonine kinase like)
- RAB11A (RAB11A, member RAS oncogene family)

GO term: cleavage furrow
The cleavage furrow is a plasma membrane invagination at the cell division site. The cleavage furrow begins as a shallow groove and eventually deepens to divide the cytoplasm.
Identifier: GO:0032154
Parent terms: is a plasma membrane region; part of cell division site
